Organism: Homo sapiens
Source: Harmonizome dataset DisGeNET Gene-Phenotype Associations
Set type: phenotype
Association: gene-phenotype associations curated from genetic association studies
Measurement: genetic association by data aggregation from genome-wide association and other genetic association studies

Genes (196):
ABCA7, ACD, ACOX1, ADGRG1, ADNP, AFG3L2, ALG3, APP, ARHGAP31, ARHGEF9, ARV1, ARX, ASXL3, ATAD1, ATP13A2, ATP5F1D, ATP7A, B3GALNT2, BCKDHA, BCKDHB, BMPR1A, BRAF, BRAT1, BTD, CACNA1A,
CASK, CDK13, CLCF1, COG4, COQ9, CP, CRLF1, CYB5R3, DBT, DCX, DHCR7, DKC1, DLL4, DMPK, DNAJC12, DOCK6, DPAGT1, DPYD, DYRK1A, EBP, EED, EIF2AK3, EIF2S3, EOGT, EPCAM,
ERCC1, ERCC2, ERCC5, ERCC6, ERF, EYA1, EZH2, FAN1, FKRP, FKTN, FTO, GALC, GAMT, GBA1, GLRA1, GLRB, GM2A, GMPPB, GPHN, GRIN2A, GRIN2D, H1-4, HDAC8, HEXA, HLCS,
HNRNPH2, HSPG2, HTRA2, HUWE1, IFIH1, IRF2BPL, ITM2B, KCNA1, KCNQ2, KCNQ3, KMT2A, KMT2B, KMT2E, KRAS, KYNU, LAGE3, LAMA2, LARGE1, LYST, MAGEL2, MBOAT7, MFN2, MGAT2, MIPEP, MLH1,
MLH3, MSH2, MSH6, MYO5A, NAA10, NCAPG2, NDP, NECAP1, NFASC, NIPBL, NOTCH1, NUP107, NUP133, OGDH, OSGEP, OTUD6B, OTX2, OXT, PAH, PARN, PAX1, PCBD1, PHIP, PIK3CA, PITX3,
PLA2G6, PLAA, PLK4, PLPBP, PMS1, PMS2, PNPO, POLG, POLG2, POLR3A, POMGNT1, POMT1, POMT2, PRF1, PRRT2, PSAP, PSAT1, PSEN1, PSEN2, PSPH, PTS, QDPR, RAB27A, RAD21, RANBP2,
RBPJ, RNF13, RPS20, RRM2B, RTEL1, SCN2A, SCN4A, SCN8A, SEMA4A, SETD5, SLC19A3, SLC1A4, SLC25A4, SLC6A19, SLC6A3, SLC6A5, SLC6A8, SLC6A9, SMC1A, SMC3, SORL1, SOX10, SUOX, TANGO2, TERT,
TGFBR2, TINF2, TMEM106B, TOMM40, TOR1A, TP53, TP53RK, TPRKB, TRAF7, TREM2, TSEN54, TTPA, TUBB4A, TUBGCP4, TUBGCP6, TWNK, VAC14, VPS37A, WDR4, WDR73, ZSWIM6

Gene list: Muscle Hypertonia
Link: https://www.disgenet.org/browser/0/1/0/C0026826
